# glucan biosynthetic process

Organism: Homo sapiens
Source: Harmonizome dataset GO Biological Process Annotations 2025
Set type: biological process
Association: gene-biological process associations from curated gene annotations
Measurement: association by literature curation

The chemical reactions and pathways resulting in the formation of glucans, polysaccharides consisting only of glucose residues. (Gene Ontology, GO_0009250)

Genes (10):
- GBE1 (1,4-alpha-glucan branching enzyme 1)
- GYG1 (glycogenin 1)
- GYG2 (glycogenin 2)
- GYS1 (glycogen synthase 1)
- GYS2 (glycogen synthase 2)
- NHLRC1 (NHL repeat containing E3 ubiquitin protein ligase 1)
- NR1D1 (nuclear receptor subfamily 1 group D member 1)
- PER2 (period circadian regulator 2)
- PPP1R3C (protein phosphatase 1 regulatory subunit 3C)
- UGP2 (UDP-glucose pyrophosphorylase 2)

Link: http://amigo.geneontology.org/amigo/term/GO:0009250
